Organism: Homo sapiens
Source: Probes & Drugs

Targets (216):
- BRSK2: biochemical pActivity 6.19
- MINK1: biochemical pActivity 6.77
- HIPK4: biochemical pActivity 6.02
- HIPK2: biochemical pActivity 5.51
- RIOK2: biochemical pActivity 7.01
- MAP4K1: biochemical pActivity 5.68
- SRPK1: biochemical pActivity 7.38
- TIE1: biochemical pActivity 5.85
- TNK1: biochemical pActivity 7.08
- MYLK3: biochemical pActivity 5.64
- MARK2: biochemical pActivity 7.0
- STK25 (serine/threonine kinase 25): biochemical pActivity 5.75
- AKT2: biochemical pActivity 6.11
- CSK: biochemical pActivity 5.06
- FRK: biochemical pActivity 5.62
- ABL1: biochemical pActivity 5.5
- PTK2B: biochemical pActivity 6.18
- GAK: biochemical pActivity 6.42
- RPS6KA1 (ribosomal protein S6 kinase A1): biochemical pActivity 6.16
- TNIK: biochemical pActivity 5.8
- AKT1: biochemical pActivity 6.02
- ABCG2: cellular pActivity 5.35
- CAMK1G: biochemical pActivity 5.75
- ALK: biochemical pActivity 6.57
- STK16: biochemical pActivity 6.55
- LRRK2 (leucine rich repeat kinase 2): biochemical pActivity 6.5
- STK10: biochemical pActivity 6.23
- CAMK1: biochemical pActivity 5.7
- MAP2K3: biochemical pActivity 5.28
- SRPK2: biochemical pActivity 6.48
- PRKCZ: cellular pActivity 6.4
- PKN2: biochemical pActivity 7.82
- RPS6KA2: biochemical pActivity 6.14
- PHKG2: biochemical pActivity 5.85
- CDK19: biochemical pActivity 5.14
- PIK3CA: biochemical pActivity 5.96
- RPS6KB1: biochemical pActivity 5.89
- DMPK (DM1 protein kinase): biochemical pActivity 5.42
- NTRK3: biochemical pActivity 5.77
- TNK2: biochemical pActivity 6.92
- MAP2K6: biochemical pActivity 5.19
- DYRK1A: biochemical pActivity 7.0; cellular pActivity 6.05
- NTRK1: biochemical pActivity 6.42
- ZAP70: biochemical pActivity 5.58
- ASPH: biochemical pActivity 5.08
- CAMK2B: biochemical pActivity 6.68
- CHEK1: biochemical pActivity 5.89
- MAP3K9: biochemical pActivity 7.82
- PRKAA1: biochemical pActivity 6.75
- HIPK3 (homeodomain interacting protein kinase 3): biochemical pActivity 5.64
- YES1: biochemical pActivity 6.02
- STK17A: biochemical pActivity 5.72
- PRP4K: biochemical pActivity 7.26
- MAP3K2: biochemical pActivity 6.85
- JAK2: biochemical pActivity 7.03
- MYLK (myosin light chain kinase): biochemical pActivity 5.7
- PAK2: biochemical pActivity 5.48
- IKBKE: biochemical pActivity 6.8
- DAPK2: biochemical pActivity 6.05
- PDPK1: biochemical pActivity 6.72
- GSK3B: biochemical pActivity 5.75; cellular pActivity 5.33
- MELK: biochemical pActivity 6.55
- MAP3K7: biochemical pActivity 6.89
- PRKX: biochemical pActivity 6.02
- GSK3A: biochemical pActivity 5.6
- TSSK1B: biochemical pActivity 5.32
- SIK3: biochemical pActivity 7.01
- DAPK3 (death associated protein kinase 3): biochemical pActivity 5.75
- PAK3: biochemical pActivity 6.75
- FGFR3: biochemical pActivity 5.77
- RPS6KA4: biochemical pActivity 6.58
- LYN: biochemical pActivity 5.38
- PDGFRB: inhibitor, antagonist; biochemical pActivity 6.96
- PRKCH: biochemical pActivity 6.54
- SGK3: biochemical pActivity 5.85
- AURKC: biochemical pActivity 6.77
- PRKCQ: biochemical pActivity 6.04
- DSTYK: biochemical pActivity 5.33
- CDPK1: biochemical pActivity 6.02
- MAP4K4: biochemical pActivity 6.19
- ROCK1: biochemical pActivity 5.11
- PIP5K1A: biochemical pActivity 6.51
- LATS2: inhibitor; biochemical pActivity 5.66
- PKN1: biochemical pActivity 8.03
- TNKS2: biochemical pActivity 6.92
- MERTK (MER proto-oncogene, tyrosine kinase): biochemical pActivity 5.54
- PIK3C2B: biochemical pActivity 5.85
- JAK3: biochemical pActivity 7.92
- MAP3K19: biochemical pActivity 7.82
- MET: biochemical pActivity 6.16
- ULK3: biochemical pActivity 5.89
- FLT4: biochemical pActivity 6.17
- STK4: biochemical pActivity 7.4
- CSF1R: biochemical pActivity 6.48; cellular pActivity 6.85
- MAP4K5 (mitogen-activated protein kinase kinase kinase kinase 5): biochemical pActivity 5.96
- NUAK2: biochemical pActivity 7.2
- NUAK1: biochemical pActivity 7.39
- FGFR1: biochemical pActivity 5.8
- AXL: biochemical pActivity 6.21
- PAK1: biochemical pActivity 5.68
- ABCB1: cellular pActivity 7.17
- STK3: biochemical pActivity 6.66
- STK17B (serine/threonine kinase 17b): biochemical pActivity 5.33
- BLK (BLK proto-oncogene, Src family tyrosine kinase): biochemical pActivity 6.3
- PRKG1: biochemical pActivity 6.6
- AKT3: biochemical pActivity 5.36
- RPS6KA3: biochemical pActivity 6.13
- MAP2K4: biochemical pActivity 5.32
- ROS1: biochemical pActivity 6.37
- MAP3K10: biochemical pActivity 6.1
- PRKCA: inhibitor, antagonist; biochemical pActivity 6.14
- FGFR2: biochemical pActivity 5.62
- AURKA: biochemical pActivity 6.92; cellular pActivity 7.1
- CLK2: biochemical pActivity 6.07; cellular pActivity 5.53
- PRKCI: cellular pActivity 6.4
- PIP4K2B: biochemical pActivity 6.57
- MAP4K2 (mitogen-activated protein kinase kinase kinase kinase 2): biochemical pActivity 5.6
- SRPK3: biochemical pActivity 7.1
- IRAK3: biochemical pActivity 6.75
- PRKCG: cellular pActivity 6.4
- MAST1: biochemical pActivity 6.72
- STK11: biochemical pActivity 6.46
- PRKD1: cellular pActivity 6.4
- RET: biochemical pActivity 6.89
- MAP3K11: biochemical pActivity 7.77
- PRKG2: biochemical pActivity 7.13
- SYK (spleen associated tyrosine kinase): biochemical pActivity 7.06
- PRKCE: biochemical pActivity 6.27
- FYN: biochemical pActivity 5.68
- MAP3K13: biochemical pActivity 5.55
- PIK3C2G (phosphatidylinositol-4-phosphate 3-kinase catalytic subunit type 2 gamma): biochemical pActivity 6.24
- MYLK4: biochemical pActivity 6.19
- RPS6KA6: biochemical pActivity 5.82
- HUNK: biochemical pActivity 6.62
- FGR (FGR proto-oncogene, Src family tyrosine kinase): biochemical pActivity 6.14
- SLK: biochemical pActivity 6.66
- EPHB6: biochemical pActivity 5.51
- PRKAA2: biochemical pActivity 6.34
- LTK: biochemical pActivity 5.52
- PIM3: biochemical pActivity 6.25
- CSNK2A1: biochemical pActivity 6.6
- JAK1: biochemical pActivity 6.17
- PRKAG1: biochemical pActivity 5.93
- MARK4: biochemical pActivity 6.43
- MAP3K3: biochemical pActivity 6.68
- RIOK1: biochemical pActivity 5.92
- ERBB4 (erb-b2 receptor tyrosine kinase 4): biochemical pActivity 5.51
- EIF2AK4 (eukaryotic translation initiation factor 2 alpha kinase 4): biochemical pActivity 7.41
- IKBKB: biochemical pActivity 5.2
- CLK3: biochemical pActivity 5.44
- GRK4: biochemical pActivity 6.96
- BMP2K: biochemical pActivity 6.66
- SIK2: biochemical pActivity 6.25
- CAMKK2: biochemical pActivity 7.14
- CAMKK1: biochemical pActivity 6.89
- DYRK1B (dual specificity tyrosine phosphorylation regulated kinase 1B): biochemical pActivity 6.48; cellular pActivity 5.69
- STK32A: biochemical pActivity 5.62
- CILK1: biochemical pActivity 5.23
- DAPK1: biochemical pActivity 5.33
- MARK3: biochemical pActivity 7.68
- FER: biochemical pActivity 5.92
- RPS6KA5: biochemical pActivity 6.62
- TEK: biochemical pActivity 5.72
- EIF2AK2: biochemical pActivity 5.16
- FLT1: biochemical pActivity 6.35
- TYRO3: biochemical pActivity 7.06
- AURKB: biochemical pActivity 7.21
- KDR: inhibitor, antagonist; biochemical pActivity 5.5; cellular pActivity 6.6
- SRC: biochemical pActivity 5.92
- ERN1: biochemical pActivity 5.64
- RIOK3: biochemical pActivity 6.38
- CAMK2G: biochemical pActivity 6.85
- FLT3: inhibitor, antagonist; biochemical pActivity 7.12; cellular pActivity 7.42; drug target
- KIT: inhibitor, antagonist; biochemical pActivity 6.82; cellular pActivity 6.96
- PRKACA: biochemical pActivity 6.14
- CLK4: biochemical pActivity 6.39; cellular pActivity 5.81
- TBK1: biochemical pActivity 8.03
- LATS1: inhibitor; biochemical pActivity 5.96
- AAK1: biochemical pActivity 7.32
- MAPK8: biochemical pActivity 5.36
- TYK2: biochemical pActivity 6.6
- PRKD3: biochemical pActivity 5.5
- PDGFRA (platelet derived growth factor receptor alpha): inhibitor, antagonist; biochemical pActivity 6.42
- MKNK2: biochemical pActivity 6.02
- PRKACB: biochemical pActivity 6.62
- EIF2AK1: biochemical pActivity 5.69
- EGFR: biochemical pActivity 5.77
- HCK: biochemical pActivity 6.14
- PLK4: biochemical pActivity 7.18
- NTRK2: biochemical pActivity 6.51
- MARK1: biochemical pActivity 6.77
- GRK1: biochemical pActivity 7.07
- SIK1: biochemical pActivity 6.8
- CAMK1D: biochemical pActivity 6.17
- CHUK: biochemical pActivity 5.42
- LCK: biochemical pActivity 6.55
- PHKG1: biochemical pActivity 6.05
- TTK (TTK protein kinase): biochemical pActivity 6.46
- ROCK2 (Rho associated coiled-coil containing protein kinase 2): biochemical pActivity 5.64
- WEE1: biochemical pActivity 5.34
- MAPK9: biochemical pActivity 5.3
- MAPK10: biochemical pActivity 5.44
- GRK7: biochemical pActivity 7.32
- PRKCB: cellular pActivity 6.4
- DDR1: biochemical pActivity 5.14
- PRKAG2 (protein kinase AMP-activated non-catalytic subunit gamma 2): biochemical pActivity 5.04
- BRSK1: biochemical pActivity 5.92
- CAMK2A: biochemical pActivity 7.7
- CAMK2D: biochemical pActivity 7.44
- MAP4K3: biochemical pActivity 6.92
- CLK1: biochemical pActivity 6.46; cellular pActivity 5.86
- PRKD2: biochemical pActivity 5.2
- PRKCD: biochemical pActivity 6.5
- PIM1: biochemical pActivity 6.25
- STK33: biochemical pActivity 6.72
- PIM2: biochemical pActivity 5.51

Compound: MIDOSTAURIN
